Gene set: osteosclerosis
Species: Mus musculus (genes given as human orthologs)
Database: Harmonizome dataset MPO Gene-Phenotype Associations
Description: A bone remodeling disease that results_in abnormal elevated bone density or mass. (Human Disease Ontology, DOID_4254)
Link: http://www.informatics.jax.org/searches/Phat.cgi?id=MP:0005422
Set type: phenotype
Association: gene-phenotype associations from phenotyping studies of knockout mice
Measurement: association by various assays depending on phenotype

Genes (11):
- LRRK1 (leucine rich repeat kinase 1)
- GUSB (glucuronidase beta)
- AMER1 (APC membrane recruitment protein 1)
- ITGB3 (integrin subunit beta 3)
- HIVEP3 (HIVEP zinc finger 3)
- THRA (thyroid hormone receptor alpha)
- CSF1 (colony stimulating factor 1)
- LTBP3 (latent transforming growth factor beta binding protein 3)
- FAM20C (FAM20C golgi associated secretory pathway kinase)
- MITF (melanocyte inducing transcription factor)
- NCOR2 (nuclear receptor corepressor 2)
